# planum temporale, left

Organism: Homo sapiens
Source: Harmonizome dataset Allen Brain Atlas Adult Human Brain Tissue Gene Expression Profiles
Set type: tissue
Association: gene-tissue associations by differential expression of gene across tissues
Measurement: gene expression by microarray

High expression (59):
ANO9 OR2L13 OR2L2 FBXL17 SELE DMRT3 RFPL3S CLDN22 FLJ45079 OR2L8 SPANXN2 ADAM32 PLEKHA6 OR2L3 GOT1L1 ZNF425 SLC25A5-AS1 HIF3A MRPS30 PHLDB2 ZBTB21 IGFL4 LOC729839 MSL3B NACC1
CD47 RCVRN VSTM2A OR9Q1 RPL23AP64 EFHB CTAGE6 HECW2 TMEM131L AREG OR2AK2 ZC3H7B SH2B3 PHTF2 KCNMB3 SLC6A1 CRPPA PRDM16 MCF2L2 RALBP1 PCDHB14 NNT CEMIP RLIG1 OR2M4
HS6ST1 UBP1 SPESP1 ATP6AP1L LOC645181 VSTM5 ZNF731P NFYB C7orf57

Low expression (363):
RFPL4A, DKC1, HAP1, S1PR3, OR1K1, G6PC3, PPP4C, PKP1, CLDN7, FAM238B, OPN1SW, PROM2, ZBTB5, GATA6, SEMG1, LOC644762, PAX7, NOC4L, POM121L4P, MPHOSPH10, DEFB104A, ZNF581, RASGRP4, RFNG, ZAR1L,
GDPD3, HLA-DQA1, OR6C65, HPX-2, CLPSL1, P2RY8, SLC27A3, MAS1L, NRROS, NLRP6, XRCC3, POR, RAD51, ESRRB, F10, SERPINF2, CD14, OR2A14, C9orf78, ADAM29, CELA2A, CLEC11A, SPNS3, MRPL11, IL17A,
OR8H2, MANEAL, OLIG3, FAM222A-AS1, LCN12, MRGPRE, CYP24A1, HCG4B, MUC1, KCNG2, TMEM61, CWC15, ADGRD2, OR6Q1, OR13H1, GADD45G, CT55, NPC1L1, C1orf210, MTCP1, OR52N4, CBY3, LBX2, PRRG4, CPZ,
EVPLL, TRIM25, SYCN, AK1, FUT8-AS1, IL20RB, YIPF2, INO80B, FAM43A, FUT7, AMBN, MACROH2A1, TSHB, SERPINA1, PRKACG, CCL21, LINC00205, BPIFB3, COX6B2, CYP2D7, SNAI1, CLIC6, MIR646HG, LAIR1, PROCA1,
CTU1, KCNJ5, LMF2, DERL3, PKMYT1, TMEM134, FOLR1, WDR53, TEX46, PCOLCE, FAM3D, ABCA7, SPATA25, KRTAP22-1, DKFZP434F142, JAGN1, TRIM64EP, SCTR, AADACL3, TCL1A, CLN3, FBN3, C2orf15, DRG2, LSR,
SFN, ALKAL1, TAC4, CILP2, ZP2, R3HDML, DNAAF3, ZNF814, CLCN1, LOC100132062, CACNG5, FCMR, NPPB, MNX1-AS1, SIGLEC14, TMEM217, ACBD4, OR6C74, OXLD1, EPHA8, TMEM239, CNTROB, PARPBP, ALDH3B2, ASPG,
SNRNP48, SSC5D, OR2C1, LINC01144, PLD6, SERPINB10, KDELR1, ARSD, SYK, THOC6, RRP9, RABAC1, RGPD8, LOC338667, HAND1, RGS19, MYL12A, NUDT5, OR6N2, SLC16A11, TYMP, BTBD18, EIF3B, ARAP1, RANBP3,
RNF139, CD7, GRWD1, TBX21, TRGV5, ZBTB11-AS1, ADAMTSL5, ENPP7, NAIP, SCNN1B, OR2A1, MFRP, PHF1, SEC14L4, PDGFB, GRM4, LGALS4, IRF8, ACTRT2, CYP3A43, CRB3, FLJ42393, GPBAR1, ST20-AS1, SCGB3A2,
KLK2, SRPRB, SLC11A1, COL6A6, ACE2, LENG9, RNF222, TELO2, FPR2, ORAI2, THEM6, FGF8, SORD, SEBOX, EMILIN1, HCN3, TMPRSS7, TRMT112, RPL13, TTLL9, NOTCH3, NCF1, DEFB4A, POLR1HASP, NBEAL2,
CR1, GLIS2, KRTAP20-2, ACKR2, HMX1, GAL3ST3, DHRS2, TBATA, NXNL1, SPG21, KRTAP8-1, ERP29, NR5A2, PRPF4, CACFD1, LRRC61, HOXB9, GDF5, RCC1L, PRSS22, RRM2, FKBP15, CFAP97D1, NLRP4, OR6N1,
SLC22A25, GCK, CCDC77, NRTN, PAQR7, CDH16, UGT2A1, MCRIP2, LDLRAD2, GJA10, PNPLA2, KRTAP2-3, ESPNL, ELOA3P, SCGB2B2, CDK3, OR8B3, FBXL22, TMEM174, PAK1IP1, SLC22A12, CCR10, MCCD1, SSTR4, TAS2R41,
CLCNKA, NAP1L4, LOC286359, PIAS4, VARS1, ZNF474, RDH14, TMPRSS12, RAPSN, ZNF324B, HHLA2, TMC8, DNAJB7, ADAM7, POM121C, ICAM4, RPL19, LIN28A, GCM1, OR2W3, SERINC4, HOXA11, OR10C1, ADISSP, COPE,
CLEC12A, HLA-DOA, PHOSPHO1, OR3A3, ZBTB22, ESRP2, MISP, ADAMTS7P3, RPLP0, RBM42, GPR25, CLPS, EIF6, GPX2, ADAM33, HCAR3, OR6T1, ZNF611, LOC100130100, NKX6-3, RAMP2, TCEAL9, SLC6A18, CMTM2, OR4P4,
ALG12, PRDM10-DT, CR2, TBC1D20, VSIG2, SLC16A4, TRIM27, UGT2B10, PLA2G1B, LOC340085, SLC25A1, DUS3L, OR2T27, OLMALINC, TMEM114, OR4X1, FCAMR, OR4D2, VCP, CPTP, AKR7A3, CCL15, BMP1, TPSG1, PSEN2,
HINT2, TMEM80, TTTY13, NLRP11, NCSTN, NDUFB7, OR10H5, SYTL3, NKAIN1, RNF207, SHARPIN, XIST, FOXC2
